PD229938
Homo sapiens, Probes & Drugs

Targets (13):
- HTT (huntingtin): biochemical pActivity 4.45
- ALDH1A1 (aldehyde dehydrogenase 1 family member A1): biochemical pActivity 5.55
- GAA (alpha glucosidase): biochemical pActivity 4.6
- FTL (ferritin light chain): biochemical pActivity 4.65
- MAPT (microtubule associated protein tau): biochemical pActivity 4.7
- MEN1 (menin 1): biochemical pActivity 4.7
- PKM (pyruvate kinase M1/2): biochemical pActivity 5.05
- KMT2A (lysine methyltransferase 2A): biochemical pActivity 4.7
- MAPK1 (mitogen-activated protein kinase 1): biochemical pActivity 4.4
- FFP: biochemical pActivity 5.15
- RORC (RAR related orphan receptor C): biochemical pActivity 4.45
- KDM4E (lysine demethylase 4E): biochemical pActivity 4.65
- L3MBTL1 (L3MBTL histone methyl-lysine binding protein 1): biochemical pActivity 4.55
